# Golgi apparatus N-glycan diversification

Organism: Drosophila melanogaster
Source: Gene Ontology annotations
Aspect: biological process
Evidence codes: IDA direct assay; IMP mutant phenotype; ISS sequence or structural similarity

The generation, in the Golgi apparatus, of side chain diversity from paucimannose mannose Man5GlcNAc2-Asn or Man3GlcNAc2-Asn N-glycans by specific glycosyltransferases and glycosidases.

Genes annotated directly (8):
- beta4GalNAcTA (beta1,4-N-acetylgalactosaminyltransferase A): involved in, ISS
- FucT6 (alpha1,6-fucosyltransferase): involved in, IDA PMID:15604090
- FucTA (alpha1,3-fucosyltransferase A): involved in, IDA PMID:15604090; IMP PMID:20688784; IMP PMID:21203496
- GalT1 (beta1,3-galactosyltransferase 1): involved in, IDA PMID:25940448
- GlcAT-P (Glucuronyltransferase P): involved in, IDA PMID:26751495
- GlcAT-S (Glucuronyltransferase S): involved in, IDA PMID:26751495
- Mgat2 (Mannosyl (alpha-1,6-)-glycoprotein beta-1,2-N-acetylglucosaminyltransferase): involved in, IDA PMID:15271988
- SiaT (Sialyltransferase): involved in, IDA PMID:14612445; IMP PMID:36946697

Identifier: GO:0016258
Parent terms: is a N-glycan processing
